Organism: Homo sapiens
Source: DSigDB
Evidence: PubChem bioassay activity

Targets (5):
- BLM (BLM RecQ like helicase): Potency 19.9526 uM; Potency 24.1489 uM; Potency 32.3857 uM
- FEN1 (flap structure-specific endonuclease 1): Potency 19.0115 uM
- POLI (DNA polymerase iota): Potency 42.2841 uM
- POLK (DNA polymerase kappa): Potency 18.8876 uM; Potency 29.9349 uM
- WRN (WRN RecQ like helicase): Potency 6.0659 uM

Compound: GNF-PF-3427
